PD139630
Homo sapiens, Probes & Drugs

Targets (4):
- F13A1 (coagulation factor XIII A chain): covalent; biochemical pActivity 6.6
- TGM1 (transglutaminase 1): biochemical pActivity 5.21
- TGM2 (transglutaminase 2): biochemical pActivity 7.03
- TGM3 (transglutaminase 3): covalent
